# TUG1

Organism: Homo sapiens
Source: miEAA, NPInter precursor

microRNAs (21):
hsa-mir-122, hsa-mir-6838, hsa-mir-181c, hsa-mir-148a, hsa-mir-216b, hsa-mir-29c, hsa-mir-32, hsa-mir-107, hsa-mir-137, hsa-mir-448, hsa-mir-421, hsa-mir-181d, hsa-mir-206, hsa-mir-194-2, hsa-mir-320a, hsa-mir-6766, hsa-mir-222, hsa-mir-148b, hsa-mir-98, hsa-mir-411, hsa-mir-196a-2
